KLC4 (Homo sapiens): relations recorded in MSigDB transcription factor motif sets

KLC4 has its expression controlled by ESRRA; FOXO4; HNF4A; OR5I1; PAX4; SP1.